Locus ceruleus
Mus musculus (genes given as human orthologs), Harmonizome dataset Allen Brain Atlas Adult Mouse Brain Tissue Gene Expression Profiles

Set type: tissue
Association: gene-tissue associations by differential expression of gene across tissues
Measurement: gene expression by in situ hybridization

High expression (638):
SLC6A2, OVGP1, SMAD9, S100A13, DBH, PPEF1, JAG2, CBFB, NMNAT1, CACYBP, RRAGA, ALG10, MAOA, CFAP90, MKRN3, DGUOK, CIAPIN1, HCRTR1, SARAF, RAC3, C1QBP, LARP4, CEPT1, PHF1, USP34,
HCFC1R1, SEC23A, PPP2R2D, UQCRFS1, RAB33B, EYA2, DCUN1D5, UGT1A6, METTL27, PSMC2, EEF1E1, OSGIN2, CLEC12B, AKR1B1, RLIM, NME2, NPLOC4, HM13, KLHL9, EPB41L4A, C6orf163, NSG1, TMED10, MNX1, PRKAR2A,
SHISA5, STBD1, EIF1AX, LLGL1, PM20D1, TMX3, CHRNA1, TRIM7, SCRT2, REEP1, CCDC51, ARMC6, MIEF1, MAP3K2, TM9SF2, NAGLU, ATXN10, ADPRM, IFTAP, MOCS2, CYB561, RAB2A, SYTL1, COPRS, KLHL11,
TMED3, CLK3, AS3MT, TRAPPC4, USP14, PCBD1, TNKS, SCML4, SCGB3A1, MAPRE3, COA3, ATRIP, SREBF2, DHX36, KIF3A, RPA2, TCAIM, USP9X, CFAP410, HSPE1, SLC10A4, PDCL3, MYO1E, IDI1, MAST2,
DOCK11, ATP6V1H, RPS26, COASY, NXPE3, TRMT112, RABAC1, ATP6V1G1, RABEP1, HEATR5A, HYPK, ODR4, EIF3K, PANX1, PDCD6IP, C5orf15, MINAR2, CFL2, NDC1, IDH1, ARF1, RPS27A, NUB1, DNAJA3, ZNF143,
IGSF5, SLC1A4, NSDHL, CRIPT, TMA7, SPX, TMEM252, KIDINS220, PSME2, PIM2, PGPEP1L, SPATA33, ARMCX6, S100A9, ITGA8, SHLD1, SALL1, IDS, RGS17, PGM1, PAIP2, ITPKC, ATP5IF1, ACP1, RABGAP1,
DMXL1, ATP5MF-PTCD1, NAE1, SCOC, VPS29, LGALS2, ATP13A2, MRPL41, UBA2, MSMO1, SLC7A1, MRPS15, SQLE, UHMK1, NIPSNAP2, ACSL1, SLC35G2, TFIP11, TTC23L, RAB3GAP2, TAF15, MCRIP1, CGREF1, BEAN1, PCDHGC4,
ADAMTSL2, GLRA2, EEA1, VAMP4, GPAT4, TIMM13, SNX30, SFXN4, NT5C1A, STAB2, GLYR1, TUBB3, SYF2, BTBD7, DMRTA1, APBA1, ZNF367, PLIN2, ADH1C, VEGFD, TPD52, TUBGCP4, LIPF, GMPPA, SRP14,
PSMB1, SLC25A39, PEG3, PEG10, TMEM106A, TAF4, DAD1, FYTTD1, PHOX2A, SNCG, NEK9, CALCR, SHOC2, ATG3, ATP11A, S100A8, NANOS3, CCT4, OSTF1, RAMAC, PLAA, GPI, RPL15, RNF19A, BCAM,
PGRMC2, CLN8, SLC71A1, SLC35E3, SERINC1, UBE2V2, MRPS33, SRP72, OVCH2, WIPI2, RGP1, ZNF236, NICN1, RNF34, CS, ITPKB, TYSND1, ACADL, TFAP2B, CAPN15, SAE1, FNDC8, RCN2, LRRC71, KCNA7,
TMEM50A, C16orf86, ZMAT2, KCNK18, CDS2, VSIG1, PRDX1, PTPN23, SLC9B2, PSMB9, TMEM263, SMG8, UQCR10, AVL9, PGD, ATF4, METTL16, FANCM, DCAF5, BBS4, NGFR, NDUFC1, SPECC1L, ETF1, ZNF329,
H2BW2, COX17, MOB4, VPS41, LANCL3, VAT1, CDA, NFE2L1, STYXL2, XPO6, RIDA, ZRANB3, OVOS2P, METTL4, RPL10, SELENOO, SRSF9, CPNE3, PFDN4, GPBP1L1, RPS2, TBXT, ZNF142, HPSE, SCO1,
ORC4, PXMP2, LIMS1, OSTN, SUPT4H1, GNL3, SUSD3, NABP1, RPS24, FDFT1, TMEM8B, GYG1, S100A10, RUSF1, NQO2, PLEKHH2, LTF, ARL8A, IL12A, CDKN3, SCAMP5, GSDME, NPAS1, PTRHD1, ZCCHC2,
PIF1, MARCHF8, AHNAK2, USP5, TYR, E4F1, MRPS10, MARCHF10, PTBP2, MSANTD1, PRKN, KDM5D, NYAP1, TOR2A, MRPS6, CAND1, SLC35A3, PARN, VCP, DHX57, NIBAN1, KLHDC8B, UNKL, SC5D, MCAM,
MOAP1, SRP54, TRIM23, SEPTIN2, SLC23A3, SMG6, MRGPRE, EGFLAM, HSP90B1, KRT34, ISYNA1, PDIA6, BPNT1, GSTO1, TMEM208, STK24, IFT43, PPP2CB, GLRX3, PRKDC, ARHGEF11, AP3S2, NAT10, USP22, KCNB2,
RPS18, SPACA3, DHX37, ADNP, CRELD1, SNX17, MTRF1L, CORO2A, ZNF471, PAK4, PIKFYVE, FGFR1, TBC1D9B, CRPPA, GPX3, ELAVL2, MYDGF, RPS16, GSK3B, AMIGO2, FAABTP, RBKS, FAM185A, PTGES3, EBPL,
ACACB, FTO, CYSRT1, SYNC, SOSTDC1, DMGDH, TBCD, NOL8, PPP3CC, C12orf43, MTERF3, LIN52, ARHGAP35, PCM1, MAPK8IP3, BOD1L1, EMB, SLC6A15, KCNA10, GPR156, RFC1, POLDIP3, HDAC11, FIGNL1, CEP170B,
TGFBR2, STX7, WDR11, CALCB, MAP1LC3A, MRPS7, CAST, STX12, MRPL9, GNPNAT1, MYBPHL, TTC21A, B3GAT3, ARRB2, YRDC, NBAS, RPS4Y1, SHARPIN, NHLH2, MRPL33, NIPSNAP1, LDHA, KLHL38, AEN, MEA1,
ACACA, RAB11A, XIAP, SLC7A13, PAIP1, RIC8A, PPM1A, AIMP1, TMX2, GRM8, CA5A, NPR3, ZBTB40, TSPAN12, CLN6, POGLUT1, CENPC, AKR1C3, SVOPL, C6orf118, RPL35, TMEM87B, PUDP, CNST, NEDD1,
PTGR2, PRKAR1A, ATG12, EIF3F, GTF2E1, CAMSAP1, ASB1, CDR2L, MPLKIP, CD151, TTC16, NME1, RAB39B, PRMT9, GATAD1, RRAGC, CHRNB3, CC2D1B, FEM1B, TBC1D32, PCGF5, TMEFF1, SNX10, LARP6, C8B,
SMAD2, COMMD9, CLDN23, SARS1, BSDC1, GGNBP2, PSMD13, C4orf50, SMARCA5, MVB12A, PSMD5, TENT4A, DENR, ALKBH6, PYROXD2, GRK4, TMEM45B, TRMO, OXSR1, IKBKG, MCCC2, RPL8, GPR176, WASF3, BBS5,
SSR2, SH2D3C, USP20, DIS3L, C8orf58, PMVK, HSDL1, CHMP3, CACNA1B, ANGPT4, MVD, TRMT2B, HERC2, CEP85, SPICE1, KPNA2, GAN, PRDM11, ACLY, CARD19, SRP19, CD40LG, AMIGO3, POMGNT2, GADD45GIP1,
BCHE, TMEM165, YBX2, SALL4, OR6F1, UPB1, MAVS, TECRL, STOX2, MRE11, SOX9, FSTL5, SAT2, KLK14, RGS9, BLOC1S5, PCDHB1, BMPR2, CLUH, SLC18A2, EIF4E, SERF2, AGAP1, MOSPD2, TRIM72,
SGCB, UBFD1, MACO1, KLHDC2, KIF12, SNX32, PFDN5, KIF2A, GHR, ARL6IP1, ISL2, ADGRF3, RTL8B, CYGB, PDE6B, RIT2, HAUS2, C8orf82, ASB5, ECE1, GAL, TM4SF1, EZR, KBTBD2, OSTC,
TMEM61, PSMD11, NENF, DSG3, PGP, DCT, RPS8, MFSD11, ADIPOR1, MRPL10, NTAQ1, CHMP6, IPO4, TKT, SDK1, XPOT, DBT, ARHGDIG, ZNF106, EMX2, MFN2, ZDHHC17, DNPEP, UBXN1, PTK6,
ANXA7, RPL35A, CHODL, TMCO6, TONSL, TSPAN6, GOT2, TICRR, POLR1D, MRPL54, TMEM62, NDUFAF5, RXYLT1

Low expression (407):
ZSCAN20 ZMAT5 LYG1 RETN COL22A1 HS1BP3 TERB1 IL34 HABP2 DCTPP1 BDKRB1 CNGA1 CLSPN CINP HOXC12 ATF7IP2 CBLC REG3G PRSS23 SH3BP1 CSNK2A1 COA8 RMND1 CNOT1 LPAR3
ESS2 VPS16 ZDHHC6 SLC44A3 HIVEP2 SUSD6 SENP3 FLI1 VASH1 ITM2B RYR1 MED7 FOXH1 EEFSEC CLCA1 GSC OR11L1 PLEK2 SAA1 IL2RB TP53RK PPP1R9B MYBPC2 PARD6B PKN2
KRT15 TAAR6 SNRPA1 RSPO3 AP4M1 CLPS DLGAP1 EDDM3B GATA2 WDR36 GBP7 HLF COL19A1 LRRC40 MBL2 SLFN5 RBM39 DOK3 FMO1 SORT1 ASB6 CRP SLC66A1 EGFL6 GPAT2
HIGD1C ZNF623 SYPL2 HEATR1 UHRF1 RBM19 CUL5 NFYB PDE6A BNIP2 ZNF346 DUOXA1 L3MBTL3 TTC8 CTNND1 DPT LRRC25 COL4A3 PLEKHG5 UGT1A3 SLC35E2B PAN3 TMA16 INMT ZNF267
RPP21 HGFAC ACSF3 PLXNC1 TMEM39B GRAP2 SFXN5 STC1 USP49 MKLN1 BCL7C CLIC5 MID1IP1 RNF40 PTPN7 SLC9A1 ANGPT2 TMEM174 C19orf67 HDGF TENT5D STMND1 EFCAB6 CCNB1 SLC12A4
TIPIN CD37 PDGFD WNT9A MUC15 FJX1 DYRK1A MAPK1 AQP7 ZFYVE1 RSPO4 ALX1 ANGEL2 CDH19 NOP16 ZCCHC24 DCXR FHIT ICOS ACO1 PARP9 PROKR2 HIC1 HINFP MTREX
MZT2A SNED1 HIP1 TOP2B SFSWAP SF3A1 POMK CD5 PIP5K1A RASSF2 TSPAN14 SYNJ2 NHP2 USP21 MKI67 XRN2 NOL3 LGR5 TRMT5 CA8 ILK PLEKHG6 OCIAD2 FAM171A2 GPR155
GCAT FAM13C MFAP2 TRIB3 SYT5 HES5 NEMP1 PPEF2 SMYD1 DPF2 VPS37C AREL1 ZNF507 DHRS7C CTDSP1 EEPD1 UGT2B10 RP1L1 GABRA5 CD38 KMT2C NLRX1 LBX1 CTC1 GNGT1
RAD54B TEX2 ARPP21 KLHL10 HK3 DYNC2H1 CFB TMT1B CDK11A CXCL13 YWHAZ SLC6A19 SECISBP2L OR51D1 MDFIC NRROS NFE2 CCHCR1 EIF4EBP2 SOX8 HOXA7 ABTB2 MPZL2 ARHGEF25 COLEC12
SERTAD3 COMMD7 SEPTIN14 DCDC2 ALPI TAS2R40 ABHD12B RORB C1orf54 LAIR1 CST5 CPA1 RAB27A CDK19 CRY2 CYBA PLPP2 PIK3R1 NCAPH2 KDM4B BNC1 RNF2 SGCE IL18 SIPA1L1
WIPF1 DERL2 CHST9 CLPSL2 OR10P1 LRR1 BHLHE40 CRIPTO HDDC3 LHX6 NUMB FRZB ST7 GTF2E2 CCN4 DYRK1B GNMT RMND5B CCN3 TICAM2 ERN1 SMTN NEURL3 OTOA TIMM22
PIPOX KCNQ1 KMO C2 BPIFB3 PNMT KCNQ4 HOXB4 RAD21 SLAMF9 AP5S1 CERCAM PLSCR1 OTUD6A MCM3 BCL2L11 SIX3 PIK3R5 LMO7 TMPRSS11F MYH4 NCKAP5 MYEF2 KRIT1 CASP4
ISX ASB2 ZNF148 CIAO3 OR7C1 TAS2R46 POU4F2 IPO13 GTF3C5 FANCE TRPM6 LAMC1 FXYD5 AMOTL1 GRXCR1 AUP1 PELI1 NCAPH SLC35F4 WNK2 ACTA2 EPCAM LLGL2 ATP5PD FHL5
ZBED3 LCORL AADAT CD320 UBE2G2 ZNF22 CLDN6 APPBP2 RHOBTB2 PANX3 KIAA1328 SBNO1 CCDC154 MAJIN SSH2 FKBP10 ANKRD2 TASL FGF8 LRRC45 IKZF4 ZNF616 MYLIP TRPC7 NXNL1
RINT1 MIMS2 ZDHHC4 ZNF613 INPP5B SDHAF2 TOR4A TNFAIP2 POU4F3 CUL2 FREY1 STMN4 ADCY5 CLCA2 RBM4B TMEM202 RLBP1 TSKS KNG1 RASAL2 VPS51 CHRM5 CCK DAB2IP FRAT1
TGFB3 TCTN2 SLC9A2 SPMIP3 PDC BCAT2 HAUS7 NDST1 IKZF1 ZSWIM1 KIF2C TMEM185B GIN1 LECT2 FAP GCM2 FANCD2 SLC35D4 PLA2G15 ITGAV ILF2 MTX1 HLA-A BMP4 DUSP6
ARHGEF1 AIF1 AMACR NAA60 TFPI FGD2 ADPGK
